cyclase
Homo sapiens, Harmonizome dataset GeneRIF Biological Term Annotations

Set type: biological term
Association: gene-biological term associations from literature-supported statements describing functions of genes
Measurement: association by literature curation

Genes (115):
PTGER2 STIM1 P2RY12 ADCY5 PTGS2 ADRB1 RD3 NOS3 NTN1 ADORA2B ADCY3 ADRB3 IL1B P2RY13 GUCY1B2 ALDH2 CD38 AKAP5 PRKG1 MIR142 RLN2 RAF1 CDKN1A P2RY1 SSTR4
CTBP1 NOTCH3 ADCY9 OPRM1 CCN3 ADCY8 PNPLA6 PTGFR CALCA MME NPR2 CYP11A1 ADCY10 VIPR1 SRC CCL2 SNCA CALM1 RGS4 CYGB ADCY7 CCL5 PRKAR1A GUCA1A ADCY4
LSS GUCY2D ADCY6 MIR181B1 GPR65 CCN1 CXCL12 ADCYAP1R1 INS PTAFR ADORA1 ITGAL NPPC CREB1 HCRTR1 GLP1R TNF HSP90AA1 MAPT FPR2 CCN2 ORAI1 AGAP1 TSHR KRT20
TKFC GUCY1A2 IFNG OPRD1 NR1H3 RGS2 PTGER4 ADORA2A ATP1A1 GNAI1 ARRB2 P2RX7 NHERF4 GNAS HMOX1 RHOA GNA13 TGM2 TRPV1 CCT7 HTR7 ADCY2 ADCY1 GUCY1B1 ADM
ARHGEF1 GCG MYCBP2 ITGAM QPCT GUCY2C ADRA2C TRPA1 NOP16 PTGDR ADRB2 UTS2R DRD2 GUCY1A1 IL6
